Set: PMC7312833 F6
Species: Homo sapiens
Database: Enrichr library PFOCR Pathways 2023
Study: PMC7312833
Set type: genes read from a pathway figure of a published paper
Resource: https://pfocr.wikipathways.org/

Genes (9):
LCN2, TLR4, CXCR3, HMGB1, CXCL10, TREM2, C3, GFAP, AR
